tyrosine phosphorylation of STAT protein
Homo sapiens, Harmonizome dataset GO Biological Process Annotations 2023

The process of introducing a phosphate group to a tyrosine residue of a STAT (Signal Transducer and Activator of Transcription) protein. (Gene Ontology, GO_0007260)

Link: http://amigo.geneontology.org/amigo/term/GO_0007260
Set type: biological process
Association: gene-biological process associations from curated gene annotations
Measurement: association by literature curation

Genes (9):
- IL15 (interleukin 15)
- JAK3 (Janus kinase 3)
- PTK6 (protein tyrosine kinase 6)
- FER (FER tyrosine kinase)
- IFNL4 (interferon lambda 4 (gene/pseudogene))
- JAK2 (Janus kinase 2)
- JAK1 (Janus kinase 1)
- IL21 (interleukin 21)
- LEP (leptin)
